response to organic cyclic compound (GO:0014070)
Homo sapiens, miEAA, GO Annotations indirect mature

microRNAs (28):
- hsa-miR-3150a-3p
- hsa-miR-206
- hsa-miR-4700-5p
- hsa-miR-6825-5p
- hsa-miR-582-3p
- hsa-miR-1343-5p
- hsa-miR-127-3p
- hsa-miR-8089
- hsa-miR-6878-5p
- hsa-miR-27a-5p
- hsa-miR-939-5p
- hsa-miR-744-5p
- hsa-miR-7153-5p
- hsa-miR-27a-3p
- hsa-miR-146a-5p
- hsa-miR-6852-5p
- hsa-miR-4292
- hsa-miR-6791-5p
- hsa-miR-3175
- hsa-miR-1260b
- hsa-miR-335-5p
- hsa-miR-10a-5p
- hsa-miR-146b-5p
- hsa-miR-504-5p
- hsa-miR-6763-5p
- hsa-miR-4667-5p
- hsa-miR-10b-5p
- hsa-miR-328-3p
